Set: RPMI-8402
Species: Homo sapiens
Database: Harmonizome dataset GDSC Cell Line Gene Expression Profiles
Description: Human T cell acute lymphoblastic leukemia cell line; established from the peripheral blood of a 16-year-old woman with acute lymphoblastic leukemia (ALL) in 1972. (BRENDA Tissue and Enzyme Source Ontology, BTO_0001880)
Set type: cell line
Association: gene-cell line associations by differential expression of gene across cell lines
Measurement: gene expression by microarray

High expression (300):
NUP98, GIMAP5, CD40LG, PPAN, CD34, SHQ1, DIDO1, CTNNBL1, DND1, NME6, KIF2C, STAT5A, GIMAP4, NKX3-1, RAD54L, NRXN2, PTPRD, PPP4R2, POLE, CPNE1, FAM124B, ZNF426, TESPA1, RBM4, CD84,
HAUS6, QRICH1, LMO1, GOLGA1, GCNT1, ZAP70, SPTAN1, SEPTIN6, GALNT6, VANGL1, CCNG2, CEP135, GIMAP6, SACM1L, ABCG1, ARL17A, XRCC2, APPL1, MPP1, TRAT1, LAX1, UBE2A, MSL2, NEIL3, CENPE,
TKTL1, RFWD3, PGGHG, CLDN5, EIF4E, HNRNPUL2, NRF1, CASP6, NDST3, BAP1, NSD2, KIF15, HADH, GNRH1, TROAP, CYSLTR2, TAF4, NCOR1, EPHB6, RBM6, RAD54L2, USP6, MED12, FADS1, KMT2A,
CYTH1, ZMYM1, P2RY11, WNK1, GNA15, KIF22, CCR8, PIK3C2B, LRRC37A, GNAQ, DCK, AURKB, H2AX, L1TD1, TIMELESS, SRBD1, GSTCD, CEP57, ELMO1, ALMS1, ATXN7, ERG, DBF4B, ATXN3, GABPB2,
PRORP, COPS4, PLGLA, TM7SF3, ZNF136, CNTRL, BLTP1, CD5, SPN, DCP1A, WDR82, FCHSD2, MCM3AP-AS1, DNTT, KIF14, NOTCH1, MPHOSPH9, TCF20, DNMT3B, TAL1, STAT5B, HCFC1, LZTFL1, DDAH2, SH2D1A,
PPP2R5D, ALDH1A2, SCARF1, NFATC3, LCT, KRT2, AJAP1, TMEM39B, ITGAE, CD164, CIAO3, TCF7, SLC4A8, NOL11, MUTYH, STAG2, ATF2, TBC1D31, ZNF93, ARHGEF6, NCAPH, NFE2, CTCF, UBASH3A, ZNF184,
AGAP2, CEP70, ZNF551, CCR9, YBX2, NCAPD2, ZBTB24, ELP6, PAQR3, PBRM1, RANBP9, QTGAL, FKSG49, PECAM1, SREBF1, DNA2, SELENOW, ZBTB3, LYL1, FAM111A, NAP1L4, GUCY1B1, RUNX1, PLK4, SMC5,
RTEL1, ZNF701, MTF2, DVL2, PPP2R1B, CIT, DYRK1A, ELOVL5, DFFB, R3HDM2, CD3G, H4C3, ATXN2L, CCNA2, LCK, XCL2, DNMT3A, IL2RG, ATP8B1, CLASP1, PRKCQ, MOCS1, ITPR2, CPA3, UBXN7,
ZCCHC8, RAD21, WDR62, SMARCC1, CASP2, ADA, KRT1, CDT1, SEMA4D, LCP2, CCND3, ATP2B4, SLC26A6, CD6, SNRPA, RCBTB2, PDS5A, ATP2A3, FTSJ3, CENPC, LBR, DMC1, PRKX, IFNAR2, CD3E,
SIX6, ING2, ETV6, PGF, NCAPG, ZNF440, GMNN, LSM2, ARHGAP19, CHD3, CTSG, S1PR4, RACGAP1, HNRNPUL1, TAOK1, ORC1, CORT, CHST12, KIF20B, GPSM2, DEDD, POLQ, CHI3L2, CD28, ZGPAT,
NBEAL2, CARF, FANCG, CD3D, FAM30A, CD47, ZNF430, MAL, HSD17B11, ACTR8, GCH1, BPTF, NEK2, NINJ2, PHF3, POU4F1, CRYGB, HDAC4, MGC12488, SEC31B, ACADM, ZNF22, DHX30, PBXIP1, SETD2,
RANBP2, GNB1L, MED13L, GPA33, SUZ12P1, CRLF3, YTHDC1, NFATC2IP, THOC2, NCAPD3, CD2, ZNF669, BRPF1, TSR1, WT1-AS, FBXO22, KCNK5, COLQ, CASC3, HHEX, PRPF38B, FBXO5, LSM6, PIKFYVE, PKNOX1

Low expression (201):
UGDH, PPP5C, CD151, NFKB1, VCPIP1, CAST, GYG1, GPD1L, RNF39, NT5DC2, CDKN1A, KLHL2, ZYX, PLXNA2, CAMSAP2, NR2F6, IL1RN, HDDC2, PEBP1, DAD1, PPP2R2D, EGR2, CYFIP1, REEP5, EIF2S1,
PSMC1, KLHL12, LHFPL6, UBE2J1, PPIB, GSTK1, ZBTB38, ALDH3A2, TLCD3A, CHPF, FPGT, DYNLT3, WWTR1, LHFPL2, ETFA, HS3ST3A1, FOS, ETF1, MT1F, ADCY3, VTI1B, PPP2R3A, GSN, ZNF223, CASZ1,
CAPN2, ZSCAN16, TSPO, MCCC2, CDK20, PHTF1, TMEM62, TNFRSF25, GALE, DENND2B, ZNF205, SPATA20, HSPA5, ARPC1A, PTPN12, ACSL1, OLFML2A, IQSEC2, FOXD1, HSPG2, BAMBI, ARHGEF11, SEPTIN11, TMEM9B, PRKCD,
CALM1, NAGLU, CXCL5, NAGPA, ME1, FBXL7, ABR, MLH3, RAB23, IL6ST, CCND1, ECI1, FHIT, EDNRA, EDN3, GPD2, MRPS17, TRIM15, CUL1, SEPTIN8, RELB, RALB, ACY1, PSEN1, PTPN14,
HOXC4, NKX3-2, FEZ1, ALS2CL, RANBP17, ADAM10, SNX13, DYNLT1, TRIB1, ASL, KDELR2, CPQ, GARRE1, ADAM15, DHRS2, SLC35B1, PDIA6, NPFFR1, FBXL2, BCL2L2, PPP1R3C, MOCS3, ACVR2A, ATP6V1D, ZSCAN12,
UAP1L1, INCENP, SLC30A5, SPA17, DST, NOL3, UCHL3, PNPLA3, SNX7, GRAMD2B, POMP, RHOQ, UBE2E3, EVI5, PVR, FOXN1, ZSCAN9, NCS1, FERMT2, CD63, TRIP11, TM9SF2, ATG5, NOS1AP, SLC9D1,
HEMK2, PERP, YIPF6, WWC3, PLXNB2, UGGT2, FGF2, PKM, RHBDF2, HLA-DOA, LAMP1, B4GALT2, NEDD4L, RHOB, SLC2A8, DAPK3, CIDEB, RHEB, BAG2, ASNS, DYNC2H1, TM9SF1, GPRC5B, SYT1, ZDHHC14,
MAP1LC3B, HPS6, RAD51B, BCAS1, LANCL2, UGGT1, SEMA4C, TES, CNN1, KIF25, TMED7, FBXO3, MEAK7, BACE1, MAP7, PGM1, HSP90B1, CRYBG1, DUSP9, PRKAR2A, HSBP1, RAC1, RHOBTB3, TNFRSF12A, C1GALT1C1,
LARGE1
